SiMa
Homo sapiens, Enrichr library DepMap WG CRISPR Screens Broad CellLines 2019

Set type: genes whose CRISPR knockout reduces the fitness of a cancer cell line
Resource: https://depmap.org/

Genes (338):
IGF2BP1, MICOS13, PPM1D, CYP4F11, EXT1, SLX9, TMED10, RNASEH2A, PSMF1, LCN8, COX19, EP300, CCDC144NL, TEPSIN, RNF123, MRM2, ASB6, ELP4, ARID3A, XRCC1, PGLYRP1, TYMS, BRPF1, PSRC1, ZMIZ1,
ASPSCR1, METTL15, CHTOP, ACOT12, UCHL5, GATAD2A, SUCLG1, NXT1, OR4N2, GJC1, SP5, CTAGE9, COXFA4, CPAMD8, C17orf58, HYCC2, EXT2, FAAP20, PCM1, SCPEP1, MSRB1, BRIP1, NDUFB9, MIF4GD, BBLN,
NDUFA5, CYB5R4, VMO1, FURIN, PRAMEF17, SUCLA2, GNAO1, OPA1, RPUSD4, TMEM240, H3-5, CCDC144A, LIN37, SGPP1, SMG8, RPL13A, CDIN1, FZR1, FANCA, COPS9, PYCR1, RBM5, SAP130, VTI1A, NDUFB3,
IRS2, CBLN1, KNTC1, SIVA1, SPDYE1, OSBP, DERL2, NDUFS8, HSPA8, ATG2A, USE1, LCMT1, PATZ1, NIPBL, EGLN2, PAGR1, ZFPM1, KRTAP10-9, GTSE1, SLC30A9, NPIPA5, VAC14, CTBP2, ITGAV, RIC8A,
PAXIP1, C6orf15, RHOA, MRPS28, OR4D2, SLC2A1, SLC35B2, PIK3CA, TAF4, CEP68, LSM10, CCDC78, GSE1, RAB7A, CDK12, UBE3D, CREBBP, C19orf25, STRA13, CRAMP1, ZC3H11A, C3orf38, SLC38A12, NDUFAF7, NDUFC2,
TSLIG1, ATAD3A, NAGLU, VPS45, CARS2, RHBDF2, PRAMEF5, ATG4D, TRNAU1AP, MGAT1, DNM1, GPI, LCE1E, ERC1, PPME1, POLE3, PHF23, MCRIP1, C19orf67, RAP2A, SOX10, ZC3H10, PSPC1, DCAF6, FRG1,
SMAGP, MIB1, ARSB, PPIAL4D, MZF1, USP17L12, SLC16A5, ACD, TCF4, LAMTOR1, INSM2, GAB2, GATA2, SET, EED, STN1, WDR89, ZFP36L2, PIAS1, CDK4, RBM4, RBSN, CTXN1, SLBP, B3GALT6,
SLC16A3, COA6, MRPL24, GTF3C3, MEMO1, VPS52, TGFBR1, USH1G, VPS54, NT5C, LIN54, TPM4, POLG, BAZ1A, CLK2, CSH2, VPS16, AEBP2, DARS2, PDCL, MRPS30, RFC1, H3-3B, SCAF1, PGCKA1,
UQCC2, MFSD11, COIL, REXO2, OST4, HAND2, PARN, DROSHA, CTC1, GOLGA6D, DNAJC13, CIT, MXRA7, CENPP, PIGO, ABCB10, CCNF, SCAF8, WDR83OS, CIAO2A, FETUB, TFAP2B, SOX11, STT3B, ZNF593,
OGDH, TFAP4, OR1E2, ZSWIM8, H2BC10, MAEA, KMT2B, IGF1R, PAICS, ATP5MG, H2BC15, RBX1, LINC02875, CYFIP1, LRATD1, GET4, PALM, MRPL23, SETD5, DPH1, AGBL4, TGIF2, SERF2, TAF12, EIPR1,
RPUSD3, PTMA, TEFM, CHRNG, KCNA10, FANCF, OXSM, RAC3, RPL26L1, PPP6R2, DNAJB6, ADNP, MCTP1, TRIM28, PSMD9, SLC4A5, ZBTB45, IPO5, MINDY2, KDM5A, EBI3, SOS1, NDUFB2, KGD4, CCDC43,
ATXN7L3, KBTBD2, CEPT1, NSUN4, MEX3A, ATP5MC1, MBTD1, DDX28, GOLGA6L6, ISL1, LCN10, OXA1L, MDM2, SPICE1, SLC39A10, GATA3, WDR48, NISCH, MYCN, STX16, CMPK2, SLC25A1, PLEKHN1, SHOC2, FOXA2,
LDB1, MDM4, RPL22L1, MRPL1, MAP1LC3B, PDE12, PCGF3, MRPL22, USP17L5, PDCD6IP, WDR86, PRODH, PPHLN1, MSI2, BCAS3, METTL2B, STX12, METTL23, FEM1A, KRAS, ASF1B, NDUFA9, HOXD11, UBE2O, HDAC2,
NDUFA10, MRM3, TRNP1, BORCS5, SOCS3, EHBP1, RHBDF1, UPF3A, MBD3, ZFR, MIDN, LRWD1, NDUFS1
